# NCIH522

Organism: Homo sapiens
Source: Harmonizome dataset DepMap CRISPR Gene Dependency
Set type: cell line
Association: gene-cell line associations by sensitivity of cell line to gene knockdown
Measurement: relative cell proliferation

Lung Adenocarcinoma cell line (Cancer Dependency Map)

Genes (523):
INTS6L ZNF277 TFDP2 LRRC14B PAIP1 RSPH6A SPMIP4 PLIN5 H1-0 GPRC5D NRBP2 ASPRV1 GFY TMEM132D TULP1 GJB6 DRD4 HYAL1 TBX6 ETV7 IFI35 PCLAF IRF5 TNNT3 GPANK1
SCGB1D2 ZNF251 SCGB1A1 ING5 FAM167B HLA-DMA SRXN1 LMNTD2 CDKN1A NABP2 MTFR2 MYOM2 CLDN18 TXLNA STK31 ILKAP TMEM82 TMEM223 CARMIL2 ANKRD29 IDUA PLAAT5 RTP5 SNX8 ABCC11
CSTF2 C6 TFE3 PIP4K2B PHRF1 DAPK3 MDP1 AGO3 TMCC3 PPP1R37 JAKMIP3 LHCGR GPR162 LHB SLITRK2 CCDC40 PLIN4 STAU2 GJB5 NDRG2 SHROOM3 APOBEC3A SLC26A8 CTRC KLHL32
CAMK2D KCTD13 RNF25 LYPD5 ATXN1 SPP1 SOX2 MATN3 COPS9 JADE3 CARF OGFR XIAP A1BG LRRC56 KDM4B HIPK3 ECM1 ITGA10 CH25H AP5Z1 OR52K2 EVL ZFYVE21 TIRAP
FN3KRP CLIP3 NOX3 SECTM1 DNAJB13 CYP11A1 CST6 VSTM4 ZNF671 CCNE1 SYT12 MAB21L4 CTRL SCRIB FBXW7 RTP4 PPP1R16A EPB41L3 ZNF319 FBXL19 TEAD2 PRSS33 TBC1D22B TMEM121B THTPA
CRYBA2 BET1L AKAP14 SAXO4 FAM168B SFRP1 CABIN1 BRPF3 SLC25A34 PLEKHG4B CRABP2 TMEM102 PARP3 MLLT11 RAB11FIP3 ZNF430 PPFIBP1 SPINK13 TCHHL1 C1orf74 LIME1 RASAL1 OR52B2 PCDHA6 EEF1A2
STX1A RNASE13 TIMM10B SRPK3 EIF2AK2 MUC6 ZFYVE28 MIB2 B4GALNT4 PARD3B CSF3R OTUD7B TSACC ADGRD1 ARHGEF38 TRMT2B RTL9 SV2A ZNF142 CFAP251 SOX14 TMEM179B MIEF1 PDP1 FAM120B
EPO XYLB SFTPD CFC1 ESRRA CAPN5 ANKMY1 S100A13 IFITM1 ARHGEF11 SERINC5 FAM229A PDXP RABAC1 ABCB9 SV2C MUTYH ZSWIM3 IFI30 GLYCTK COL6A2 DNAI1 KIRREL2 MDGA1 MAP4K4
ADGRA2 TPPP2 NPB CPZ TXNRD2 DDB2 S100A4 C2CD4D TPD52L2 YIPF7 CYP1B1 CCL26 ZDHHC24 TST GPAT2 ZNF672 COMMD5 EVI5L ZNF7 SLC66A2 PKP3 HTR1E TMEM165 USH1G UBE2J2
CLPSL1 C16orf86 PHEX MAP6 TOR4A OGDHL TRPT1 RAB40B C19orf12 YTHDF1 MATN4 NCAN PCDHGA11 ERBB4 ACAP3 LUZP1 TF GSDMD DUSP7 ACBD4 FGF11 CLPSL2 TINAGL1 CRACDL OTUB1
BACE2 PUM1 MT1G ROM1 RET MT4 PIERCE1 SCN4B LRIT1 PITHD1 OR7G3 SLC44A4 AGFG2 FAM181A RAI14 BTNL3 PEBP4 VPS37C ARMC8 ZNF70 VAMP2 MAP4K2 LTB4R2 OAS2 PCGF3
XPO4 BARX1 PIK3C2G FN3K SHROOM4 SCUBE3 HYI UNC13D TTC21A OR6N2 SRGN ADARB2 FLT3 CEP131 RAX AJUBA B3GNT4 NAT16 GUCD1 TRIP4 MS4A8 GNLY H1-7 SMIM10 TMOD2
TM4SF5 MEI1 MS4A15 NOS2 ANKRD39 STIP1 LRRC46 UBE2A NOTUM GPHA2 MICU2 MLX SLC4A10 TMEM11 TRAK1 CHST13 ARID4B KCTD2 RARRES1 GIPR TAF3 LAMB1 STAB2 MFN1 POLR3D
LMAN1 FAM78A RBP4 ZBTB46 CLPX SAMD10 SMKR1 FBXO22 OSCP1 LRRC10B KIAA2013 RTN4RL2 CA7 LGI3 RESP18 ITPKA TSGA13 ZFP69B ZNF12 TRIM14 RNF157 COL2A1 MSS51 THAP4 RTBDN
IFT122 SLC2A5 TKFC ZNF250 GNG3 TRIM54 PRSS21 SLC9A4 ZNF786 SULT2B1 IGLL5 ESYT2 MACROD1 CHD1 TNFRSF4 H1-8 LRRC26 ERBB2 HSDL1 E2F3 RANBP3 SCRT1 ARMC12 CDC42EP2 MS4A2
PRMT2 DCST1 SYNC TRARG1 C14orf93 ALPP VAT1 MNT PDZRN3 POMT1 OR52E8 PARD6A GNMT SMUG1 NES ZFR PEF1 ASPG NPAS4 TTYH2 INTU DMKN SPTBN2 DSC2 KLHL22
PIP5KL1 KLHL29 S100A1 HACD3 SH3BP2 AKTIP POPDC2 GPIHBP1 BMP8B TIPE2 BTG3 ATP8A1 CELA2A TMEM179 SYT11 AOC1 HAVCR1 SLC22A3 MYOF AXDND1 OR2S2 OGFOD2 PPL HOXA3 GATD1
FAAH2 TRIM68 COX8A KCNK7 ATXN2L PPP1R27 CAPS CDC25A LAP3 SIRT5 GALNT15 ZBTB22 CYSTM1 TNNI2 LHFPL5 YPEL1 SPOCK2 LURAP1 IGF2 DEPP1 HOXA13 SPIC TBC1D8 RGS8 KIAA0319L
DMRT3 SDF4 CTSK WIPI1 CEP55 SNX15 SNX20 WTIP IL17RA FRY BSN ENOSF1 NCOA6 MAEA MSLN PCDHB4 DIAPH2 RAPGEF4 CSPG4 BEND3 ZSCAN2 FIS1 FBXO44 TCP10L CFAP126
POLN FNDC11 FBF1 IP6K1 TET3 EFHD2 FRMD8 PDCD2L WAC MED15 NFASC DUSP15 TNFRSF13C TMEM163 SLC6A11 SCNN1D PXDN FLG2 TEC CLUL1 GRID2IP C1orf210 KRTAP10-10 KIF26B TM6SF1
SLC12A1 SOX15 TSPYL5 KRT25 HOXD13 GAB3 GJA9 SETD1B ACAD11 RCSD1 ACSL3 MAG ARMCX5 RPS6KA4 SMIM1 PCDHA10 FXYD5 LENG8 MXRA8 SLC6A12 RSPH9 CAMKV SOX30

Link: https://depmap.org/portal/cell_line/ACH-000343
